Organism: Homo sapiens
Source: Enrichr library DisGeNET
Set type: genes associated with a disease
Resource: https://www.disgenet.org

Genes (282):
VDR, KSR2, ABCC3, TGFBR2, SDCCAG8, LIMCH1, DHODH, PTGS1, HTR2A, LDAH, DOCK6, PLA2G15, HTR2B, LRP2, NRG3, ARG1, RYR2, CNTF, TFPI, SUGP1, LIPC, UGT1A10, ABCD3, COL24A1, STARD13-AS,
NOS1AP, LRP1, CPA6, GCKR, JAK1, F7, APOC1, UBXN2B, IRS1, PPARG, FMN2, GMIP, PTAFR, FADS2, USP24, TPM1, PARP1, ACADM, PPARA, APOH, PRKCQ, KDR, ADRB3, LINC02499, NCAN,
KL, AKT3, HNF1A, DOCK7, IL12A-AS1, FAS, ABCA6, UGT1A4, ANXA9, NAA25, PDE4B, STARD13, IL12B, PGR, PBX4, CSRP3, BRAP, SPTY2D1, ANKRD17, CARF, DOK7, CMTM6, HMGCR, CYP4F2, TGFBR1,
MECOM, ARRB1, TOP1, KDF1, TXNL4B, CASP3, SORT1, ESR1, UGT1A9, UBXN7, TGFBR3, PDXP, CD36, CYP2B6, DNAH11, POLK, CARM1, CHAT, FADS1, MMP13, COL9A1, LEPR, GPX1, TLR3, C12orf43,
RHCE, BCAR1, PSMB10, BDKRB1, EFCAB13, PCSK9, TRH, F2R, CEMIP, ABCG8, CETP, TCF7L2, ANGPTL3, VLDLR, IRF3, SH2B3, PPARGC1B, DCPS, GSR, STARD9, KLC1, NOS1, TOMM40, CD40, APOE,
ADCY2, NECTIN2, CELSR2, PBX3, DNM2, MYOCD, MARCHF1, IKBKB, GAS7, HAPLN4, RASIP1, SOX6, ABCA4, GSTA1, MMP14, KCNE3, EDN2, UGT1A6, IL1RAP, GPX6, CDKN2A, ABO, TLR10, GSEC, MYBPHL,
CEBPB, KCNE1, RASA1, GPAM, HPR, ZPR1, RXRA, CUBN, CR1L, BAG4, APOC4-APOC2, RGS12, ZFP91-CNTF, ECHS1, APOB, SORCS1, ATM, ST3GAL4, ATP1A2, MYRF, APOC4, IL23R, MACO1, ICAM1, DNAJC13,
MTHFD2L, FANCD2, SYN1, TF, UGT1A3, PRKDC, MYLK2, CD4, PLA2G5, HECTD4, UGT1A8, COL4A1, RIPK1, PKD1L3, IL1RAPL1, PSMD1, CPT1C, IL13RA2, LDLR, SLC22A1, LCAT, TUBA8, TIRAP, SLC4A1, NEB,
MSRA, NAMPT, TRAF2, FRK, AGTR1, SERPINB2, PPARD, C8A, KCNH2, SERPINA3, HNF4A, NR3C2, COL11A2, PCTP, ACAN, CDKN2B-AS1, PRKAG2, ABCG5, VPS13B, FOXJ2, RNF150, PTPRD, ADAMTS3, PLEC, PFAS,
ABCC4, IRAK4, NYNRIN, CSNK1G3, ACE, RNF130, RORA-AS1, PDE1A, SMARCA4, ECE1, LMOD1, AR, NCOR1, UGT1A7, GATAD2A, HAVCR1, HFE, ADRA1B, VCL, BORCS8-MEF2B, RORA, DHCR7, CHURC1-FNTB, RIF1, EDN3,
LRP8, APP, ABCB11, BCL3, MED23, CPAMD8, LPA, NPC1L1, ITGB3, WFS1, NR1I2, SLC25A21, BRCA2, ALMS1, GSK3B, ASGR1, CDKAL1, EHBP1, MAU2, LEPROT, MEF2B, TMEM258, MTMR3, FUT3, CERT1,
F3, BORCS8, UGT1A1, UGT1A5, SCARF1, SERPINC1, NLRP1

Set: Low density lipoprotein cholesterol measurement
